# Antley-Bixler syndrome without disordered steroidogenesis

Organism: Xenopus laevis
Source: Alliance of Genome Resources disease annotations
Evidence codes: IEA electronic annotation

An Antley-Bixler syndrome that has material basis in heterozygous mutation in a fibroblast growth factor receptor gene, FGFR2, on chromosome 10q26 and is an exclusively skeletal form of Antley-Bixler syndrome.

Associated genes (2):
- fgfr2.L (fibroblast growth factor receptor 2 L homeolog): implicated via orthology, IEA based on FGFR2 (Hsa)
- fgfr2.S (fibroblast growth factor receptor 2 S homeolog): implicated via orthology, IEA based on FGFR2 (Hsa)

Identifier: DOID:0081290
Synonyms: ABS2; Antley-Bixler syndrome without genital anomalies or disordered steroidogenesis
Parent terms: is a autosomal dominant disease; is a Antley-Bixler syndrome
